Organism: Homo sapiens
Source: Enrichr library Rare Diseases AutoRIF Gene Lists
Set type: genes associated with a disease
Resource: https://amp.pharm.mssm.edu/geneshot/

Genes (89):
- TGFB1 (transforming growth factor beta 1)
- ANG (angiogenin)
- TP53 (tumor protein p53)
- WNT4 (Wnt family member 4)
- CMIP (c-Maf inducing protein)
- PKD1 (polycystin 1, transient receptor potential channel interacting)
- SOX10 (SRY-box transcription factor 10)
- AREG (amphiregulin)
- SRSF1 (serine and arginine rich splicing factor 1)
- SRSF6 (serine and arginine rich splicing factor 6)
- BAX (BCL2 associated X, apoptosis regulator)
- ATR (ATR checkpoint kinase)
- EPCAM (epithelial cell adhesion molecule)
- SRPK1 (SRSF protein kinase 1)
- EGR1 (early growth response 1)
- SULF1 (sulfatase 1)
- SOX1 (SRY-box transcription factor 1)
- REN (renin)
- PDGFRB (platelet derived growth factor receptor beta)
- CTNNB1 (catenin beta 1)
- COL4A3 (collagen type IV alpha 3 chain)
- FAU (FAU ubiquitin like and ribosomal protein S30 fusion)
- WTAP (WT1 associated protein)
- MAF (MAF bZIP transcription factor)
- STAR (steroidogenic acute regulatory protein)
- VEGFB (vascular endothelial growth factor B)
- FTO (FTO alpha-ketoglutarate dependent dioxygenase)
- CD2AP (CD2 associated protein)
- COL4A4 (collagen type IV alpha 4 chain)
- CYP26B1 (cytochrome P450 family 26 subfamily B member 1)
- NR5A1 (nuclear receptor subfamily 5 group A member 1)
- PAX2 (paired box 2)
- FASLG (Fas ligand)
- AMER1 (APC membrane recruitment protein 1)
- PRKN (parkin RBR E3 ubiquitin protein ligase)
- ATRX (ATRX chromatin remodeler)
- IGF2 (insulin like growth factor 2)
- SCEL (sciellin)
- PCNA (proliferating cell nuclear antigen)
- AMH (anti-Mullerian hormone)
- FAS (Fas cell surface death receptor)
- C3 (complement C3)
- NMU (neuromedin U)
- SRSF2 (serine and arginine rich splicing factor 2)
- SOX9 (SRY-box transcription factor 9)
- DGKE (diacylglycerol kinase epsilon)
- CCNG1 (cyclin G1)
- GCG (glucagon)
- EBP (EBP cholestenol delta-isomerase)
- WT1 (WT1 transcription factor)
- COL4A5 (collagen type IV alpha 5 chain)
- TYR (tyrosinase)
- ABO (ABO, alpha 1-3-N-acetylgalactosaminyltransferase and alpha 1-3-galactosyltransferase)
- CYP26A1 (cytochrome P450 family 26 subfamily A member 1)
- CD2 (CD2 molecule)
- EGF (epidermal growth factor)
- AMHR2 (anti-Mullerian hormone receptor type 2)
- PKD2 (polycystin 2, transient receptor potential cation channel)
- TOP2A (DNA topoisomerase II alpha)
- TJP1 (tight junction protein 1)
- VEGFA (vascular endothelial growth factor A)
- NPHS1 (NPHS1 adhesion molecule, nephrin)
- NR0B1 (nuclear receptor subfamily 0 group B member 1)
- SCN1A (sodium voltage-gated channel alpha subunit 1)
- SF1 (splicing factor 1)
- PKHD1 (PKHD1 ciliary IPT domain containing fibrocystin/polyductin)
- CGA (glycoprotein hormones, alpha polypeptide)
- PDGFA (platelet derived growth factor subunit A)
- HP (haptoglobin)
- SOX2 (SRY-box transcription factor 2)
- PAX6 (paired box 6)
- IGF1 (insulin like growth factor 1)
- INS (insulin)
- SRY (sex determining region Y)
- EGFR (epidermal growth factor receptor)
- DMD (dystrophin)
- MKI67 (marker of proliferation Ki-67)
- CDKN1A (cyclin dependent kinase inhibitor 1A)
- GRIP1 (glutamate receptor interacting protein 1)
- LAMB2 (laminin subunit beta 2)
- EFS (embryonal Fyn-associated substrate)
- FRAS1 (Fraser extracellular matrix complex subunit 1)
- IGFBP4 (insulin like growth factor binding protein 4)
- F12 (coagulation factor XII)
- PLCE1 (phospholipase C epsilon 1)
- COL5A1 (collagen type V alpha 1 chain)
- VDR (vitamin D receptor)
- NPHS2 (NPHS2 stomatin family member, podocin)
- CCN2 (cellular communication network factor 2)

Set: Denys-Drash syndrome
